GO term: negative regulation of mitotic DNA damage checkpoint
Species: Canis lupus familiaris
Database: Gene Ontology annotations
Description: Any process that stops, prevents or reduces the frequency, rate or extent of mitotic DNA damage checkpoint.
Identifier: GO:1904290
Synonyms: down regulation of mitotic DNA damage checkpoint; down-regulation of mitotic DNA damage checkpoint; downregulation of mitotic DNA damage checkpoint
Parent terms: is a negative regulation of cell cycle process; is a positive regulation of mitotic cell cycle; is a regulation of mitotic DNA damage checkpoint; is a negative regulation of DNA damage checkpoint
Regulates: negatively regulates mitotic DNA damage checkpoint signaling
Aspect: biological process
Evidence codes: IEA electronic annotation

Genes annotated directly (1):
- PPP1R10 (protein phosphatase 1 regulatory subunit 10): involved in, IEA
